Set: GOBP_NEGATIVE_REGULATION_OF_KINASE_ACTIVITY
Species: Homo sapiens
Database: MSigDB 2026.2.Hs, GO biological process
Description: negative regulation of kinase activity
Exact source: GO:0033673

Members (72):
GCKR, DAPK1, ACP4, PTPRC, CORO1C, SRCIN1, ADARB1, CD300A, LYN, AKT1S1, ADIPOQ, DEPTOR, ITGB1BP1, GADD45A, VPS25, PYCARD, YWHAG, CDK5RAP3, LATS1, HIPK3, HNRNPU, CHMP6, LATS2, CEP85, MAPK8IP1,
SOCS4, SOCS5, SFN, CDKN2A, GPRC5A, APC, PTPN1, PTK6, MIDN, MYCNOS, CEP43, TSG101, PKIA, CDK5RAP1, RTRAF, PTPRJ, NOLC1, PPIA, RB1, PDCD4, PAQR3, THY1, INCA1, DUSP7, NPPA,
TFAP4, STK38, PTPN22, TAF7, PRKN, DBNDD2, DNAJA1, GSKIP, CHP1, NPRL2, PPM1E, SNX6, AGT, DEFB114, ZFYVE28, RGS14, PRDX3, CEACAM1, AIDA, ZGPAT, ERRFI1, TARBP2
